Organism: Homo sapiens
Source: Orphanet rare diseases and associated genes

Associated genes (1):
- DSC3 (desmocollin 3): disease-causing germline mutation(s), PMID:19765682

Disease: Hereditary hypotrichosis with recurrent skin vesicles
Hereditary hypotrichosis with recurrent skin vesicles is a very rare inherited hair loss disorder described in a family and characterized by sparse, fragile or absent hair on the scalp, eyebrows, eyelashes, axillae and rest of the body, associated with vesicle formation on various parts of the scalp and body which regularly burst and release watery fluid.
Identifier: ORPHA:217407
Parent terms: is a Genetic alopecia; is a Alopecia
